microRNA set: NID2
Species: Homo sapiens
Database: miEAA, NPInter mature

microRNAs (23):
- hsa-miR-3147
- hsa-miR-33a-3p
- hsa-miR-4257
- hsa-miR-133b
- hsa-miR-146b-3p
- hsa-miR-200a-3p
- hsa-miR-3153
- hsa-miR-4277
- hsa-miR-4259
- hsa-miR-20a-3p
- hsa-miR-92a-1-5p
- hsa-miR-146a-3p
- hsa-miR-133a-3p
- hsa-miR-515-3p
- hsa-miR-519e-3p
- hsa-miR-148b-3p
- hsa-miR-340-3p
- hsa-miR-3122
- hsa-miR-548c-3p
- hsa-miR-33b-3p
- hsa-miR-200b-3p
- hsa-miR-181a-2-3p
- hsa-miR-544a
